# PD174429

Organism: Homo sapiens
Source: Probes & Drugs

Targets (9):
- ADAMTS4 (ADAM metallopeptidase with thrombospondin type 1 motif 4): biochemical pActivity 8.7
- ADAMTS5 (ADAM metallopeptidase with thrombospondin type 1 motif 5): biochemical pActivity 7.75
- MMP1 (matrix metallopeptidase 1): cellular pActivity 4.41
- MMP12 (matrix metallopeptidase 12): biochemical pActivity 6.57; cellular pActivity 6.57
- MMP13 (matrix metallopeptidase 13): biochemical pActivity 4.33; cellular pActivity 4.33
- MMP14 (matrix metallopeptidase 14): biochemical pActivity 4.3; cellular pActivity 4.3
- MMP2 (matrix metallopeptidase 2): biochemical pActivity 4.46; cellular pActivity 4.46
- MMP3 (matrix metallopeptidase 3): cellular pActivity 4.0
- MMP8 (matrix metallopeptidase 8): cellular pActivity 6.09
